GO term: tRNA nucleoside ribose methylation
Species: Rattus norvegicus
Database: Gene Ontology annotations
Description: The process that results in the modification of the sugar of a nucleoside in tRNA at the 2'O position.
Identifier: GO:0002128
Parent terms: is a tRNA methylation
Child terms with annotated genes: wobble position ribose methylation (2)
Aspect: biological process
Evidence codes: IEA electronic annotation; ISO sequence orthology

Genes annotated directly (2):
- Ftsj1 (FtsJ RNA 2'-O-methyltransferase 1): involved in, IEA; ISO
- Thada (THADA, armadillo repeat containing): involved in, ISO

Further genes annotated to more specific terms (1):
Wdr6
